biliary tract abnormality
Homo sapiens, Harmonizome dataset HPO Gene-Disease Associations

Link: http://compbio.charite.de/hpoweb/showterm?id=HP:0001080
Set type: phenotype
Association: gene-phenotype associations by mapping disease genes to disease phenotypes
Measurement: association by data aggregation

Genes (86):
ABCB4 ABCC2 ABCD3 ACVRL1 ALAS2 ARL6 ARVCF ATP8B1 B3GLCT BAZ1B BBS1 BBS10 BBS12 BBS2 BBS4 BBS5 BBS7 BBS9 BMPR1A CC2D2A CEP290 CFTR CIITA CLIP2 COMT
ELN ENG EPCAM ERCC4 ESCO2 F5 FECH GATA6 GBA1 GDF2 GP1BB GTF2I GTF2IRD1 HBB HIRA HNF1B HSD17B4 IFT27 INPP5E JAG1 JAK2 KRAS LBR LIMK1 LRRFIP2
LZTFL1 MKKS MKS1 MLH1 MLH3 MSH2 MSH6 NPHP3 PEX1 PEX5 PHKG2 PIK3CA PKHD1 PMS1 PMS2 POLG PTPN3 RFC2 RFX5 RFX6 RFXANK RFXAP RPGRIP1L SCARB2 SMAD4
STK11 TBL2 TBX1 TGFBR2 TMEM216 TMEM67 TRIM32 TTC8 UFD1 UTP4 WDPCP
